Organism: Homo sapiens
Source: miEAA, miRTarBase mature

microRNAs (1):
hsa-miR-744-5p

microRNA set: MAN2C1
